narrow snout
Mus musculus, Mouse Genome Informatics, Mammalian Phenotype annotations of single-gene genotypes

decreased width of the anterior facial part of the face or muzzle containing the oral and nasal regions

Identifier: MP:0030191
Parent terms: is a small snout

Genes whose perturbation gives this phenotype (7):
- Prdm16 (PR domain containing 16): Prdm16<csp1>/Prdm16<csp1> PMID:20007998
- Rere (arginine glutamic acid dipeptide (RE) repeats): Rere<eyes3>/Rere<eyes3>
- Tfap2a (transcription factor AP-2, alpha): Tfap2a<Mhdador>/Tfap2a<Mhdador> PMID:15181535
- Egfr (epidermal growth factor receptor): Egfr<wa2>/Egfr<Wa5> PMID:15366372
- Nosip (nitric oxide synthase interacting protein): Nosip<Gt(OST138992)Lex>/Nosip<Gt(OST138992)Lex> PMID:25546391
- Twist2 (twist basic helix-loop-helix transcription factor 2): Twist2<tm1(cre)Dor>/Twist2<tm1(cre)Dor> PMID:20691403
- Mdga2 (MAM domain containing glycosylphosphatidylinositol anchor 2): Mdga2<Adp>/Mdga2<+> PMID:22281501
